Gene list: lipid biosynthetic process
Species: Homo sapiens
Database: Harmonizome dataset GO Biological Process Annotations 2015
Description: The chemical reactions and pathways resulting in the formation of lipids, compounds soluble in an organic solvent but not, or sparingly, in an aqueous solvent. (Gene Ontology, GO_0008610)
Link: http://amigo.geneontology.org/amigo/term/GO:0008610
Set type: biological process

Genes (471):
A3GALT2, A4GALT, ABCB11, ABHD5, ACAA2, ACACA, ACACB, ACBD3, ACER1, ACER2, ACER3, ACHE, ACLY, ACOT7, ACOT8, ACOX2, ACSF3, ACSL1, ACSL3, ACSL4, ACSL5, ACSL6, ACSM1, ACSM3, ACSS1,
ACSS2, ADM, AGK, AGMO, AGPAT1, AGPAT2, AGPAT3, AGPAT4, AGPAT5, AGPS, AJUBA, AKR1B1, AKR1C3, AKR1C4, AKR1D1, ALDH1A2, ALDH1A3, ALDH8A1, ALG1, ALOX12, ALOX12B, ALOX15, ALOX15B, ALOX5, ALOX5AP,
ALOXE3, AMACR, ANG, AOPEP, APOA1, APOA2, APOA5, ARF1, ARF3, ATM, B3GNT5, B4GALNT1, BAAT, BCO1, BRCA1, CACNA1H, CBR4, CD74, CD81, CDIPT, CDS1, CDS2, CEPT1, CERS1, CERS2,
CERS3, CERS4, CERS5, CERS6, CERT1, CFTR, CH25H, CHAT, CHKA, CHKB, CHPT1, CLN8, CNBP, COQ2, CRH, CRLS1, CRPPA, CSNK1G2, CWH43, CYB5R1, CYB5R2, CYB5R3, CYP11A1, CYP11B1, CYP11B2,
CYP17A1, CYP19A1, CYP1A1, CYP21A2, CYP27A1, CYP27B1, CYP2R1, CYP39A1, CYP3A4, CYP46A1, CYP51A1, CYP7A1, CYP7B1, CYP8B1, DECR2, DEGS1, DEGS2, DGAT1, DGAT2, DGKE, DHCR24, DHCR7, DHDDS, DHRS9, DOLK,
DOLPP1, DPAGT1, DPM1, DPM2, DPM3, EBP, EDN1, EDN2, ELOVL1, ELOVL2, ELOVL3, ELOVL4, ELOVL5, ELOVL6, ELOVL7, ERG28, ETNK1, ETNK2, FA2H, FABP5, FADS1, FADS2, FADS3, FADS6, FAR1,
FAR2, FASN, FAXDC2, FCER1A, FDFT1, FDPS, FDX1, FDX2, FDXR, FGF2, FIG4, FITM1, FITM2, FSHB, G6PD, GAL3ST1, GBA1, GBGT1, GGPS1, GGT1, GGT5, GGT6, GGT7, GGTLC1, GGTLC2,
GK, GNPAT, GPAM, GPAT2, GPAT3, GPAT4, GPCPD1, GPD1, GPD1L, HACD1, HACD2, HACD3, HACD4, HADHA, HADHB, HEXB, HINT2, HMGCR, HMGCS1, HMGCS2, HSD11B1, HSD11B2, HSD17B1, HSD17B11, HSD17B12,
HSD17B2, HSD17B3, HSD17B4, HSD17B6, HSD17B7, HSD17B8, HSD3B1, HSD3B2, HSD3B7, IDI1, IDI2, IMPA1, INPP4A, INPP4B, INPP5D, INPP5E, INPP5J, INPP5K, INPPL1, INSIG1, INSIG2, ISYNA1, KDSR, LARGE1, LBR,
LCAT, LCLAT1, LHB, LIAS, LIPC, LIPT2, LPCAT1, LPCAT2, LPCAT3, LPCAT4, LPGAT1, LPIN1, LPIN2, LPIN3, LPL, LSS, LTA4H, LTC4S, MBOAT1, MBOAT2, MBOAT7, MCAT, MECR, MED1, MGLL,
MGST2, MIF, MLYCD, MOGAT1, MOGAT2, MOGAT3, MPPE1, MSMO1, MTM1, MTMR1, MTMR14, MTMR2, MTMR3, MTMR4, MTMR6, MTMR7, MVD, MVK, MYO5A, NANS, NDUFAB1, NPC1L1, NR0B1, NSDHL, OCRL,
OLAH, OXSM, P2RX1, P2RX7, PBX1, PCYT1A, PCYT1B, PCYT2, PDSS1, PDSS2, PECR, PEMT, PEX2, PEX7, PGAP2, PGAP3, PGS1, PHOSPHO1, PI4K2A, PI4K2B, PI4KA, PI4KB, PIGA, PIGB, PIGC,
PIGF, PIGG, PIGH, PIGL, PIGO, PIGU, PIGV, PIGY, PIGZ, PIK3C2A, PIK3C2B, PIK3C2G, PIK3C3, PIK3CA, PIK3CB, PIK3CD, PIK3CG, PIK3R1, PIK3R2, PIK3R3, PIK3R4, PIK3R5, PIK3R6, PIKFYVE, PIP4K2A,
PIP4K2B, PIP5K1A, PIP5K1B, PIP5K1C, PISD, PITPNB, PLA2G10, PLA2G12A, PLA2G1B, PLA2G2A, PLA2G2D, PLA2G2E, PLA2G2F, PLA2G3, PLA2G4A, PLA2G4C, PLA2G4D, PLA2G4E, PLA2G4F, PLA2G5, PLA2G6, PLAAT3, PLB1, PLBD1, PLCE1,
PLCG2, PLD1, PLD2, PLD3, PLD4, PLD6, PLP1, PLPP1, PLPP2, PLPP3, PLSCR1, PMVK, PNPLA2, PNPLA3, PNPLA8, PPARD, PPM1L, PRG3, PRKAA1, PRKAA2, PRKAB1, PRKAB2, PRKAG1, PRKAG2, PRKAG3,
PRKD1, PRLR, PRPF19, PRXL2B, PTDSS1, PTDSS2, PTEN, PTGDS, PTGES, PTGES2, PTGES3, PTGIS, PTGS1, PTGS2, PTPMT1, PYURF, QKI, RDH10, RDH8, RNPEP, RNPEPL1, SACM1L, SAMD8, SC5D, SCARB1,
SCD, SCD5, SCP2, SDR42E1, SELENOI, SERAC1, SERINC1, SERINC4, SERINC5, SGMS1, SGMS2, SGPL1, SGPP1, SGPP2, SH3YL1, SLC25A1, SLC27A1, SLC27A2, SLC27A5, SLC44A1, SLC44A2, SLC44A3, SLC44A4, SLC44A5, SMPD1,
SMPD2, SMPD4, SPHK1, SPHK2, SPTLC1, SPTLC2, SPTLC3, SPTSSA, SPTSSB, SQLE, SRD5A1, SRD5A2, SRD5A3, SREBF1, ST3GAL5, ST6GALNAC5, ST6GALNAC6, ST8SIA1, ST8SIA2, ST8SIA3, ST8SIA4, ST8SIA5, ST8SIA6, STAR, STARD3,
STARD5, SYK, SYNJ1, SYNJ2, TAFAZZIN, TAMM41, TECR, TFCP2L1, THNSL2, TLCD3B, TM7SF2, TPTE2, TRERF1, TSPO, UGCG, UGT8, VAC14, VAPA, VAPB, WNT4, XBP1
